# oxidoreductase activity, acting on paired donors, with oxidation of a pair of donors resulting in the reduction of molecular oxygen to two molecules of water

Organism: Candida parapsilosis CDC317
Source: Gene Ontology annotations
Aspect: molecular function
Evidence codes: IEA electronic annotation

Catalysis of an oxidation-reduction (redox) reaction in which hydrogen or electrons are transferred from each of two donors, and molecular oxygen is reduced to two molecules of water.

Genes annotated directly (2):
- OLE1 (stearoyl-CoA 9-desaturase): enables, IEA
- OLE2 (Ole2p): enables, IEA

Further genes annotated to more specific terms (4):
DES1, ERG3, FAD2, SUR2

Identifier: GO:0016717
Parent terms: is a oxidoreductase activity, acting on paired donors, with incorporation or reduction of molecular oxygen
Child terms with annotated genes: acyl-CoA desaturase activity (1); acyl-lipid Delta(12)-acetylenase activity (1); sphingolipid delta-4 desaturase activity (2); sterol desaturase activity (1)
